Organism: Aspergillus nidulans FGSC A4
Source: Gene Ontology annotations
Aspect: biological process
Evidence codes: IBA biological aspect of ancestor; IEA electronic annotation

Genes annotated directly (5):
- ANIA_05911 (putative chromatin remodeling complex subunit (Arp8)): involved in, IEA
- ANIA_06600 (Mis6 domain protein): involved in, IBA; IEA
- ANIA_06828 (putative GATA transcription factor (Ams2)): involved in, IBA
- ANIA_04360 (CENP-N/CHL4 family protein): involved in, IEA
- ANIA_07440 (SHNi-TPR domain-containing protein): involved in, IBA

GO term: CENP-A containing chromatin assembly
The formation of chromatin containing the histone H3 variant CENP-A to form centromeric chromatin. This specialised chromatin occurs at centromeric region in point centromeres, and the central core in modular centromeres.
Identifier: GO:0034080
Synonyms: CENP-A containing nucleosome assembly at centromere; centromere-specific histone exchange; centromeric DNA replication-independent nucleosome assembly; DNA replication-independent nucleosome assembly at centromere
Parent terms: is a chromatin organization; part of kinetochore assembly
